Set: NRP1
Species: Homo sapiens
Database: Enrichr library BioPlex 2017
Set type: proteins that physically interact with the named protein or belong to its complex
Resource: http://bioplex.hms.harvard.edu/

Genes (25):
- BCS1L (BCS1 ubiquinol-cytochrome c reductase complex chaperone)
- CSNK2A1 (casein kinase 2 alpha 1)
- CSNK2A2 (casein kinase 2 alpha 2)
- EDNRB (endothelin receptor type B)
- EVA1C (eva-1 homolog C)
- FZD10 (frizzled class receptor 10)
- GINM1 (glycosylated integral membrane protein 1)
- GPR183 (G protein-coupled receptor 183)
- ICAM2 (intercellular adhesion molecule 2)
- IL27RA (interleukin 27 receptor subunit alpha)
- KCTD10 (potassium channel tetramerization domain containing 10)
- KCTD9 (potassium channel tetramerization domain containing 9)
- LIPG (lipase G, endothelial type)
- NSUN2 (NOP2/Sun RNA methyltransferase 2)
- ODF2 (outer dense fiber of sperm tails 2)
- PIP5K1A (phosphatidylinositol-4-phosphate 5-kinase type 1 alpha)
- ST8SIA4 (ST8 alpha-N-acetyl-neuraminide alpha-2,8-sialyltransferase 4)
- TAFA4 (TAFA chemokine like family member 4)
- TMPRSS11B (transmembrane serine protease 11B)
- TMX1 (thioredoxin related transmembrane protein 1)
- TNF (tumor necrosis factor)
- TNFAIP1 (TNF alpha induced protein 1)
- UBR1 (ubiquitin protein ligase E3 component n-recognin 1)
- UBR2 (ubiquitin protein ligase E3 component n-recognin 2)
- UBR4 (ubiquitin protein ligase E3 component n-recognin 4)
